Organism: Xenopus tropicalis
Source: Alliance of Genome Resources disease annotations
Further genes annotated only to more specific terms: 1009
Evidence codes: IEA electronic annotation

Associated genes (39):
- apc (adenomatous polyposis coli): implicated via orthology, IEA based on Apc (Rno)
- arg1 (arginase 1): marker via orthology, IEA based on Arg1 (Rno)
- bax (BCL2-associated X protein): marker via orthology, IEA based on Bax (Rno)
- bcl2 (B-cell CLL/lymphoma 2): implicated via orthology, IEA based on Bcl2 (Rno)
- bdnf (brain-derived neurotrophic factor): implicated via orthology, IEA based on Bdnf (Rno)
- bmpr1a (bone morphogenetic protein receptor type 1A): implicated via orthology, IEA based on BMPR1A (Hsa)
- casp3.2 (caspase 3, gene 2): marker via orthology, IEA based on Casp3 (Rno)
- casp9 (caspase 9): marker via orthology, IEA based on Casp9 (Rno)
- ctla4 (cytotoxic T-lymphocyte associated protein 4): implicated via orthology, IEA based on CTLA4 (Hsa)
- cxcl2 (C-X-C motif chemokine ligand 2): marker via orthology, IEA based on Cxcl1 (Rno)
- epx (eosinophil peroxidase): marker via orthology, IEA based on Mpo (Rno)
- gch1 (GTP cyclohydrolase 1): marker via orthology, IEA based on Gch1 (Rno)
- il1b (interleukin 1 beta): marker via orthology, IEA based on Il1b (Rno)
- itgb2 (integrin subunit beta 2): implicated via orthology, IEA based on ITGB2 (Hsa)
- klkb1 (kallikrein B1): marker via orthology, IEA based on Klkb1 (Rno)
- LOC100485197 (mucin-2): implicated via orthology, IEA based on Muc2 (Rno)
- LOC100485356 (mucin-2): implicated via orthology, IEA based on Muc2 (Rno)
- LOC100485405 (mucin-2): implicated via orthology, IEA based on Muc2 (Rno)
- LOC100490280 (mucin-2): implicated via orthology, IEA based on Muc2 (Rno)
- LOC100492329 (mucin-2): implicated via orthology, IEA based on Muc2 (Rno)
- LOC100494113 (mucin-2): implicated via orthology, IEA based on Muc2 (Rno)
- LOC100494743 (intercellular adhesion molecule 5): marker via orthology, IEA based on Icam1 (Rno)
- LOC100494747 (mucin-2): implicated via orthology, IEA based on Muc2 (Rno)
- LOC100494903 (intercellular adhesion molecule 5): marker via orthology, IEA based on Icam1 (Rno)
- LOC100497756 (mucin-2): implicated via orthology, IEA based on Muc2 (Rno)
- LOC100498223 (mucin-2): implicated via orthology, IEA based on Muc2 (Rno)
- LOC100498375 (mucin-2): implicated via orthology, IEA based on Muc2 (Rno)
- LOC105946938 (interleukin-1 beta-like): marker via orthology, IEA based on Il1b (Rno)
- LOC108644500 (intercellular adhesion molecule 3): marker via orthology, IEA based on Icam1 (Rno)
- med24 (mediator complex subunit 24): implicated via orthology, IEA based on med24 (Dre)
- mpo (myeloperoxidase): marker via orthology, IEA based on Mpo (Rno)
- muc2 (mucin 2, oligomeric mucus/gel-forming): implicated via orthology, IEA based on Muc2 (Rno)
- nlrc4 (NLR family, CARD domain containing 4): implicated via orthology, IEA based on NLRC4 (Hsa)
- nos3 (nitric oxide synthase 3): implicated via orthology, IEA based on Nos3 (Rno)
- ntrk2 (neurotrophic receptor tyrosine kinase 2): implicated via orthology, IEA based on Ntrk2 (Rno)
- ptger3 (prostaglandin E receptor 3): implicated via orthology, IEA based on Ptger3 (Rno)
- ptger4 (prostaglandin E receptor 4): implicated via orthology, IEA based on Ptger4 (Rno)
- slc10a2 (solute carrier family 10 (sodium/bile acid cotransporter), member 2): implicated via orthology, IEA based on SLC10A2 (Hsa)
- sod2 (superoxide dismutase 2): implicated via orthology, IEA based on Sod2 (Rno)

Disease: intestinal disease
A gastrointestinal system disease that is located in the intestine.
Identifier: DOID:5295
Synonyms: intestinal diseases
Parent terms: is a gastrointestinal system disease
Child terms with annotated genes: inflammatory bowel disease (298); intestinal schistosomiasis (4); sitosterolemia (2); enterokinase deficiency (1); intestinal atresia (12); short bowel syndrome (4); protein-losing enteropathy (1); rectal disease (616); mesenteric vascular occlusion (3); cecal disease (2); Peutz-Jeghers syndrome (1); duodenum disease (70); colonic disease (713); Cronkhite-Canada syndrome (28); diverticulitis (3); intestinal obstruction (156); Whipple disease (1); Ileal Diseases (3); Intestinal Neoplasms (546); Enterocolitis (41); Parasitic Intestinal Diseases (1); Malabsorption Syndromes (61); Enteritis (3); bowel dysfunction (6)
